Compound: 6-AZAURIDINE
Species: Homo sapiens
Database: DGIdb

Targets (5):
- JAK2 (Janus kinase 2): DTC
- GLP1R (glucagon like peptide 1 receptor): DTC
- SMN2 (survival of motor neuron 2, centromeric): DTC
- SMN1 (survival of motor neuron 1, telomeric): DTC
- SNCA (synuclein alpha): DTC
